# glossopharyngeal-vagus preganglion complex

Organism: Mus musculus
Source: Alliance of Genome Resources curated wild-type expression
Aspect: anatomical structure

Genes expressed here (9):
- Amer3 (APC membrane recruitment 3): (TS15, RNA in situ) PMID:20503382
- Ednrb (endothelin receptor type B): (TS15, knock-in reporter) PMID:12812796
- Epha2 (Eph receptor A2): (TS15, immunohistochemistry) PMID:8183555
- Eya2 (EYA transcriptional coactivator and phosphatase 2): (TS15, RNA in situ) PMID:9006082
- Hes6 (hairy and enhancer of split 6): (TS15, RNA in situ) PMID:10851137
- Plp1 (proteolipid protein (myelin) 1): (TS15, RNA in situ) PMID:9373029
- Prox2 (prospero homeobox 2): (TS15, RNA in situ) PMID:16470382
- Sox10 (SRY (sex determining region Y)-box 10): (TS15, RNA in situ) PMID:11532923; (TS15, RNA in situ) PMID:9425902
- Tubb3 (tubulin, beta 3 class III): (TS15, immunohistochemistry) PMID:8906497

Identifier: EMAPA:16662
Parent terms: is a cranial preganglion
